RNA polymerase I general transcription initiation factor activity
Bos taurus, Gene Ontology annotations

A general transcription initiation factor activity that contributes to transcription start site selection and transcription initiation of genes transcribed by RNA polymerase I. Factors required for RNA polymerase I transcription initiation include upstream activation factor (UAF), core factor (CF), TATA binding protein (TBP) and RRN3. In all species characterized, RNA polymerase I transcribes a large polycistronic transcript that is processed into several mature rRNAs (3 or 4 depending on the species), including the large subunit rRNA (28S in humans), the small subunit rRNA (18S in humans), as well as one or two additional smaller rRNAs (the 5.8S rRNA in humans). In most species, this large rRNA transcript is the sole product of RNA polymerase I. However there are rare exceptions, such as Trypanosoma brucei, where RNA polymerase I also transcribes certain mRNAs.

Identifier: GO:0001181
Synonyms: general RNA polymerase I transcription factor activity; RNA polymerase I transcription general initiation factor activity
Parent terms: is a general transcription initiation factor activity
Aspect: molecular function
Evidence codes: IBA biological aspect of ancestor; IEA electronic annotation

Genes annotated directly (4):
- TAF1C (TATA-box binding protein associated factor, RNA polymerase I subunit C): enables, IEA
- RRN3 (RNA polymerase I transcription factor RRN3): contributes to, IBA | enables, IEA
- G3N2A6: enables, IBA
- F1MP59: enables, IBA
